Organism: Homo sapiens
Source: Probes & Drugs

Targets (4):
- PPO1: biochemical pActivity 5.36
- PPO2: biochemical pActivity 5.36
- PPO3: biochemical pActivity 5.36
- PPO4: biochemical pActivity 5.36

Compound: PD171668
